GO term: lipoyltransferase activity
Species: Caenorhabditis elegans
Database: Gene Ontology annotations
Description: Catalysis of the reaction: (R)-lipoyl-5'-AMP + L-lysyl-[lipoyl-carrier protein] = (R)-N6-lipoyl-L-lysyl-[lipoyl-carrier protein] + AMP + 2 H+.
Identifier: GO:0017118
Parent terms: is a acyltransferase activity, transferring groups other than amino-acyl groups
Aspect: molecular function
Evidence codes: IBA biological aspect of ancestor

Genes annotated directly (1):
- lipt-1 (BPL/LPL catalytic domain-containing protein): enables, IBA
